# endoplasmic reticulum morphology: abnormal (5-hydroxymethylfurfural)

Organism: Saccharomyces cerevisiae S288C
Source: Saccharomyces Genome Database phenotype annotations

Genes whose perturbation gives this phenotype (1):
- SIW14 (putative tyrosine protein phosphatase SIW14): null, classical genetics, 12.68% increase in cells with an abnormal endoplasmic reticulum relative to wt in cells treated with PMID:38049732

Parent terms: is a endoplasmic reticulum morphology: abnormal
